Organism: Mus musculus
Source: miEAA, miRTarBase mature

microRNAs (2):
- mmu-miR-124-3p
- mmu-miR-9-5p

microRNA set: Wtip
